Organism: Bos taurus
Source: Gene Ontology annotations
Aspect: cellular component
Evidence codes: IBA biological aspect of ancestor; IEA electronic annotation

Genes annotated directly (3):
- PRPH (peripherin): is active in, IBA
- UPP2 (uridine phosphorylase 2): located in, IEA
- VMAC: is active in, IBA

GO term: type III intermediate filament
A type of intermediate filament, typically made up of one or more of the proteins vimentin, desmin, glial fibrillary acidic protein (GFAP), and peripherin. Unlike the keratins, the type III proteins can form both homo- and heteropolymeric IF filaments.
Identifier: GO:0045098
Parent terms: is a intermediate filament
